Organism: Homo sapiens
Source: ChEA3, ARCHS4 co-expression library
Content: the 300 genes whose expression follows the factor's most closely across public RNA-seq samples

Co-expressed genes (300):
LUZP4, DAZL, STRA8, STK31, DCAF4L2, KRT12, SMC1B, DMRT1, ZGLP1, HERC5, ZCWPW1, BEND4, TDRD9, DDX4, DPEP3, RNF17, VN1R87P, MAGEB2, TPTE, NANOS2, TDRD6, MAEL, TSPY2, SLC25A31, PNLDC1,
DCAF12L1, HDGFL1, TSPY10, DUSP22, RBM46, FKBP4P8, SYCE1, PIWIL2, TEX14, HENMT1, USP31, CCDC117, TFDP3, TSPY7P, KRT17P4, MAGEB16, PAGE2B, OR7H1P, SPATA22, SMC3, TSPY6P, MPC1L, MAP7D2, BNC1, REC8,
TDRD10, ZNF518A, DMRTB1, KDM4D, MATR3, TEX15, SCML2, DDX43, DMRTC2, MTCO3P4, RNF215, HORMAD1, TKTL1, TOPAZ1, ELAVL2, ESX1, SYCP3, TUBA3D, FBXO47, CCT2, ADAD1, SPG7, TDRD12, ZNF541, ZNF733P,
MAJIN, CSE1L, NANOS3, CCT4, RAD51AP2, INCA1, SSX2B, RNF212B, MRPL42P6, ST3GAL1P1, TSPYL6, MAGEB1, EPB41L5, SPO11, VN1R37P, WDR87, FKBP6, ANKRD26P1, COX8C, OR5M6P, MEIOSIN, FAM162B, PHF8, CBL, CCNB3,
GPHA2, DCAF4L1, PIWIL4, CAPRIN2, ABRAXAS1, TSPYL5, PLEKHG4, FAM133A, MCM6, CCDC73, TCP1, USP6, TENT5D, TEX30, DAZ2, DBIP2, TSPY1, TRAPPC8, PASD1, GAGE12H, DNAJB6, FAM197Y9, RNPS1, RBMXL2, ATP11C,
EIF3L, TPGS2, PDPN, PTPN12, CENPC, RBMY1F, S100PBP, TP53TG3F, LYPLA1, CCDC178, TDRD1, ZNF77, XRCC6, SSX2, OR10D3, PDCD2L, GIP, TPTE2P3, GAGE12C, GAGE12D, TSPY17P, TEX11, RBM22P1, ARF1P3, RPSA,
CCDC172, TRMT10A, OR4H6P, PPP4R3C, M1AP, UNG, MOV10L1, TBC1D1, OARD1, STAG3, RPLP0, NAA11, ADNP2, KATNA1, MTA3, KANSL1, ZFAND6, KCNV2, CDCA5, FYTTD1, NFRKB, HOMER2P1, UTP18, PA2G4P3, ANKRD31,
RNPEP, MLLT10P2, YY2, CLUHP1, NAE1, TRIML1, ZNF236, TEX12, PHF13, QARS, CENPH, DPPA2, NLRP14, ALKAL2, MLLT10P1, PRSS50, BRCA2, MORC1, TSPY4, MS4A13, FAM222B, CYCTP, MESTP4, INTS8, WDR47,
CDCA7L, RBBP8, DSN1, RBPJ, DESI2, OR4F1P, KLF11, VMA21, GARIN5A, CHEK2P2, KASH5, PABPC4, BRD10, KIAA1958, WDR48, GYG1, KHDC3L, GAGE2A, NR6A1, OR3A2, TEX19, SUPT3H, RBMY1B, DSCR8, RNF216,
KIF25, UIMC1, RBMY1J, ZNF833P, NBEAP1, ZNF35, SIGLECL1, NT5DC2, HECW2, TLK2, PKP4, FAM228A, TMEM207, PUDP, CT45A6, MAGEC3, PIWIL1, NXT2, CPEB1, HSPA1L, TDRKH, MEIOB, SERINC4, ZNF200, OR1C1,
TRIP13, VN2R19P, SLC66A3, LNX2, REST, ZNF734P, NMNAT1P4, CEP85, DAZ1, G2E3, PLEKHB2, USP1, RYK, AURKC, SYCP1, PTGES3, IMMT, FAM9C, TMPOP2, TSG101, CT47B1, FOXR1, CERT1, CCT3, MAGEC1,
SYCP2, VCY, VCY1B, HYAL6P, DYRK1A, RBMY1A1, TDRD15, UNC119B, SAGE1, HFM1, BUD23, TARS2P1, IGHVIII-13-1, BNC2, SEMA4F, TAF5, FOXO1, PRPSAP1, GPBP1, CNOT1, AP1G1, ASB9, PRMT5, TUBA3E, GAGE12J

Transcription factor: ANHX (anomalous homeobox)
